Organism: Xenopus laevis
Source: Gene Ontology annotations
Aspect: molecular function
Evidence codes: ISS sequence or structural similarity

Genes annotated directly (1):
- blm.S (Bloom syndrome RecQ like helicase S homeolog): enables, ISS

GO term: forked DNA-dependent helicase activity
Unwinding a DNA helix containing forked DNA, driven by ATP hydrolysis.
Identifier: GO:0061749
Parent terms: is a DNA helicase activity
